# Abnormality of the antitragus

Organism: Homo sapiens
Source: DisGeNET, all sources
Class: Anatomical Abnormality

Score 0.1 to 0.3 (7):
FOXG1, MECP2, CDKL5, STXBP1, GABBR2, PNPLA6, NTNG1

UMLS: C4024167
